Organism: Homo sapiens
Source: miEAA, miRWalk GO mature

microRNAs (79):
- hsa-miR-21-5p
- hsa-miR-324-5p
- hsa-miR-224-5p
- hsa-miR-455-3p
- hsa-miR-34a-5p
- hsa-miR-182-5p
- hsa-miR-26a-5p
- hsa-miR-137-3p
- hsa-miR-375-3p
- hsa-miR-335-5p
- hsa-miR-107
- hsa-miR-183-5p
- hsa-miR-608
- hsa-miR-330-3p
- hsa-miR-296-3p
- hsa-miR-935
- hsa-miR-122-5p
- hsa-miR-93-3p
- hsa-miR-18a-5p
- hsa-miR-30a-5p
- hsa-miR-204-5p
- hsa-miR-328-3p
- hsa-miR-29c-3p
- hsa-miR-324-3p
- hsa-miR-195-5p
- hsa-miR-185-5p
- hsa-miR-192-5p
- hsa-miR-26b-5p
- hsa-miR-365a-3p
- hsa-miR-149-5p
- hsa-miR-197-3p
- hsa-miR-23b-3p
- hsa-miR-143-3p
- hsa-miR-25-3p
- hsa-miR-133b
- hsa-miR-130b-3p
- hsa-miR-92a-3p
- hsa-miR-320a-3p
- hsa-miR-27a-3p
- hsa-miR-1301-3p
- hsa-miR-16-5p
- hsa-miR-221-3p
- hsa-miR-193b-3p
- hsa-miR-744-5p
- hsa-miR-106b-5p
- hsa-miR-215-5p
- hsa-miR-133a-3p
- hsa-miR-186-5p
- hsa-miR-423-3p
- hsa-miR-92b-3p
- hsa-miR-29a-3p
- hsa-miR-615-3p
- hsa-miR-222-3p
- hsa-miR-23a-3p
- hsa-miR-140-3p
- hsa-miR-24-3p
- hsa-miR-128-3p
- hsa-miR-93-5p
- hsa-miR-103a-3p
- hsa-let-7b-5p
- hsa-miR-30c-5p
- hsa-miR-145-5p
- hsa-miR-17-3p
- hsa-miR-520a-3p
- hsa-miR-339-5p
- hsa-miR-769-5p
- hsa-miR-1-3p
- hsa-miR-29b-3p
- hsa-miR-484
- hsa-let-7c-5p
- hsa-miR-15a-5p
- hsa-miR-96-5p
- hsa-miR-378a-5p
- hsa-miR-33a-5p
- hsa-miR-1180-3p
- hsa-miR-652-3p
- hsa-miR-10a-5p
- hsa-miR-216a-5p
- hsa-miR-877-3p

microRNA set: GO0051017 actin filament bundle assembly
